Organism: Homo sapiens
Source: Harmonizome dataset GAD Gene-Disease Associations
Set type: disease
Association: gene-disease associations curated from genetic association studies
Measurement: genetic association by data aggregation from genome-wide association and other genetic association studies

Genes (14):
BHMT BHMT2 CBS DHFR FOLR1 FOLR2 MTHFD1 MTHFD2 MTHFR MTR MTRR NOS3 RFC1 TYMS

Gene list: heart defects, congenital; spinal dysraphism
disease cluster belonging to disease group cardiovascular (Genetic Association Database)
